Organism: Homo sapiens
Source: Harmonizome dataset Sanger Dependency Map Cancer Cell Line Proteomics
Set type: cell line
Association: gene-cell line associations by differential expression of genes across cell lines
Measurement: protein expression by mass spectrometry

Higher abundance (100):
MRPS9, SARS2, ALDH3A2, UBN2, IBA57, GAA, MDH2, SLC7A5, METTL16, CPT2, BRIX1, SDHB, C1QBP, TP53, ACADVL, SIRT3, ANXA8L1, PMPCB, DERL1, ASNS, UBR5, ALDH7A1, OCRL, SAMD9, GALNT5,
MRPL54, MRPS35, SURF1, MRPS2, PPFIA1, KCTD12, EGFR, PTCD3, ZNF557, LLGL1, FAM91A1, FGFBP1, TFAM, FH, ZNF229, RPP38, MRPL24, CTTN, LANCL2, CHTF18, IRF6, GM2A, SLC3A2, SLC25A35, CCDC6,
PHLDA1, FAM169A, SLC25A6, MRPS31, CTSB, STAM2, MRPL10, EBAG9, CHD6, MRPS15, ANKLE2, SCO1, MCAT, MRPL20, FDXR, ERVK3-1, PMPCA, TATDN1, TFB1M, EBNA1BP2, KEAP1, SH3KBP1, PHLDA2, ACO2, MYO15A,
MRPS14, MRPL47, RANBP9, DYNLL2, RMDN1, GNAT2, ASS1, LOC105371061, NR2C2, ANXA8, OVCA2, D2HGDH, CORO7, POR, DLD, PDPR, ANK3, AK3, ADK, GTPBP6, HIBCH, PHLDA3, MSL1, CISD1, MYBBP1A

Lower abundance (99):
- HMGN1 (high mobility group nucleosome binding domain 1)
- G3BP2 (G3BP stress granule assembly factor 2)
- MVK (mevalonate kinase)
- CHAF1B (chromatin assembly factor 1 subunit B)
- PLEKHA7 (pleckstrin homology domain containing A7)
- VPS28 (VPS28 subunit of ESCRT-I)
- TEX264 (testis expressed 264, ER-phagy receptor)
- AURKB (aurora kinase B)
- RAB8A (RAB8A, member RAS oncogene family)
- SLC39A14 (solute carrier family 39 member 14)
- GBE1 (1,4-alpha-glucan branching enzyme 1)
- M6PR (mannose-6-phosphate receptor, cation dependent)
- GID8 (GID complex subunit 8 homolog)
- FARP1 (FERM, ARH/RhoGEF and pleckstrin domain protein 1)
- MBD1 (methyl-CpG binding domain protein 1)
- CDK7 (cyclin dependent kinase 7)
- ARSB (arylsulfatase B)
- RAB3B (RAB3B, member RAS oncogene family)
- VAMP3 (vesicle associated membrane protein 3)
- ALK (ALK receptor tyrosine kinase)
- PHRF1 (PHD and ring finger domains 1)
- SLC4A1AP (solute carrier family 4 member 1 adaptor protein)
- PDIA4 (protein disulfide isomerase family A member 4)
- CLN6 (CLN6 transmembrane ER protein)
- SLBP (stem-loop histone mRNA binding protein)
- HOOK3 (hook microtubule tethering protein 3)
- CALR (calreticulin)
- TCEAL4 (transcription elongation factor A like 4)
- PQBP1 (polyglutamine binding protein 1)
- RAP1GDS1 (Rap1 GTPase-GDP dissociation stimulator 1)
- LOC100653005
- ITFG1 (integrin alpha FG-GAP repeat containing 1)
- C15orf62 (chromosome 15 open reading frame 62)
- ASL (argininosuccinate lyase)
- GTF2E2 (general transcription factor IIE subunit 2)
- FMN1 (formin 1)
- PRPF3 (pre-mRNA processing factor 3)
- USP13 (ubiquitin specific peptidase 13)
- UBAP1 (ubiquitin associated protein 1)
- RAB38 (RAB38, member RAS oncogene family)
- GOLGA1 (golgin A1)
- CD99L2 (CD99 molecule like 2)
- BET1L (Bet1 golgi vesicular membrane trafficking protein like)
- NDUFAF3 (NADH:ubiquinone oxidoreductase complex assembly factor 3)
- CRCP (CGRP receptor component)
- UBFD1 (ubiquitin family domain containing 1)
- GATAD2A (GATA zinc finger domain containing 2A)
- EXOSC3 (exosome component 3)
- TIMELESS (timeless circadian regulator)
- UBE2R2 (ubiquitin conjugating enzyme E2 R2)
- PTRH1 (peptidyl-tRNA hydrolase 1 homolog)
- FAM76B (family with sequence similarity 76 member B)
- ATRX (ATRX chromatin remodeler)
- TMED3 (transmembrane p24 trafficking protein 3)
- PPIP5K2 (diphosphoinositol pentakisphosphate kinase 2)
- ADGB (androglobin)
- ZNF292 (zinc finger protein 292)
- TMEM209 (transmembrane protein 209)
- MOCS1 (molybdenum cofactor synthesis 1)
- FOXA1 (forkhead box A1)
- SFSWAP (splicing factor SWAP)
- DKK3 (dickkopf Wnt signaling pathway inhibitor 3)
- KANK1 (KN motif and ankyrin repeat domains 1)
- FBXO7 (F-box protein 7)
- ANKRD17 (ankyrin repeat domain 17)
- TUB (TUB bipartite transcription factor)
- TTYH3 (tweety family member 3)
- MTPAP (mitochondrial poly(A) polymerase)
- BARHL1 (BarH like homeobox 1)
- PDRG1 (p53 and DNA damage regulated 1)
- KIF11 (kinesin family member 11)
- RRP36 (ribosomal RNA processing 36)
- LOC105376797
- ARHGAP30 (Rho GTPase activating protein 30)
- PIK3C2B (phosphatidylinositol-4-phosphate 3-kinase catalytic subunit type 2 beta)
- CMTR1 (cap methyltransferase 1)
- CDK5 (cyclin dependent kinase 5)
- ZNF800 (zinc finger protein 800)
- MBD3 (methyl-CpG binding domain protein 3)
- UPF3B (UPF3B regulator of nonsense mediated mRNA decay)
- GCG (glucagon)
- NHLRC3 (NHL repeat containing 3)
- AAMP (angio associated migratory cell protein)
- ERP29 (endoplasmic reticulum protein 29)
- MVB12A (multivesicular body subunit 12A)
- GINS1 (GINS complex subunit 1)
- MUC3A (mucin 3A, cell surface associated)
- RHOA (ras homolog family member A)
- MANF (mesencephalic astrocyte derived neurotrophic factor)
- CCNT1 (cyclin T1)
- USP36 (ubiquitin specific peptidase 36)
- INTS7 (integrator complex subunit 7)
- TBC1D10B (TBC1 domain family member 10B)
- MSTO1 (misato mitochondrial distribution and morphology regulator 1)
- DHX29 (DExH-box helicase 29)
- SS18 (SS18 subunit of BAF chromatin remodeling complex)
- ZNF512B (zinc finger protein 512B)
- YEATS2 (YEATS domain containing 2)
- CHMP6 (charged multivesicular body protein 6)

Gene set: PCI-15A
cell line derived from -666 (Catalogue of Somatic Mutations In Cancer)
Link: https://cellmodelpassports.sanger.ac.uk/passports/SIDM00270
